Wbp4
Mus musculus, miEAA, miRTarBase mature

microRNAs (9):
mmu-miR-466a-3p, mmu-miR-126a-5p, mmu-miR-467f, mmu-miR-297b-3p, mmu-miR-466e-3p, mmu-miR-466d-3p, mmu-miR-669m-3p, mmu-miR-466n-3p, mmu-miR-467g
